Organism: Danio rerio
Source: ZFIN single-gene phenotypes, by affected structure or process
Aspect: biological process

Genes whose perturbation gives this phenotype (1):
- llgl2 (LLGL scribble cell polarity complex component 2): (disrupted) llgl2<to6/to6> ZDB-PUB-091120-51

Phenotype: negative regulation of epithelial cell proliferation
Any process that stops, prevents or reduces the rate or extent of epithelial cell proliferation.
Identifier: GO:0050680
Synonyms: down regulation of epithelial cell proliferation; down-regulation of epithelial cell proliferation; downregulation of epithelial cell proliferation
Parent terms: is a negative regulation of cell population proliferation; is a regulation of epithelial cell proliferation
Regulates: negatively regulates epithelial cell proliferation
